GO term: aerobic electron transport chain
Species: Pseudomonas aeruginosa PAO1
Database: Gene Ontology annotations
Description: A process in which a series of electron carriers operate together to transfer electrons from donors such as NADH and FADH2 to oxygen to generate a transmembrane electrochemical gradient.
Identifier: GO:0019646
Parent terms: is a aerobic respiration; is a respiratory electron transport chain; part of oxidative phosphorylation
Aspect: biological process
Evidence codes: IBA biological aspect of ancestor; IEA electronic annotation

Genes annotated directly (6):
- cioA (cyanide insensitive terminal oxidase): involved in, IEA; IBA
- cioB (cyanide insensitive terminal oxidase): involved in, IBA
- coIII (cytochrome C oxidase subunit III): involved in, IEA
- cyoC (cytochrome o ubiquinol oxidase subunit III): involved in, IEA; IBA
- cyoD (cytochrome o ubiquinol oxidase subunit IV): involved in, IBA
- PA0521 (cytochrome C oxidase subunit): involved in, IEA
